Pathway: TCA cycle
Species: Mus musculus
Database: MouseCyc, ConsensusPathDB

Genes (13):
Aco1, Aco2, Cs, Csl, Fh1, Idh2, Mdh2, Sdha, Sdhb, Sdhc, Sdhd, Suclg1, Suclg2
